CGU codon-amino acid adaptor activity
Drosophila melanogaster, Gene Ontology annotations

A triplet codon-amino acid adaptor activity that recognizes a CGU codon.

Identifier: GO:0033429
Synonyms: CGT codon-amino acid adaptor activity
Parent terms: is a triplet codon-amino acid adaptor activity
Aspect: molecular function
Evidence codes: ISM sequence model

Genes annotated directly (10):
- tRNA:Arg-ACG-1-9 (transfer RNA:Arginine-ACG 1-9): enables, ISM PMID:26673694
- tRNA:Arg-ACG-1-5 (transfer RNA:Arginine-ACG 1-5): enables, ISM PMID:26673694
- tRNA:Arg-ACG-1-7 (transfer RNA:Arginine-ACG 1-7): enables, ISM PMID:26673694
- tRNA:Arg-ACG-1-4 (transfer RNA:Arginine-ACG 1-4): enables, ISM PMID:26673694
- tRNA:Arg-ACG-1-10 (transfer RNA:Arginine-ACG 1-10): enables, ISM PMID:26673694
- tRNA:Arg-ACG-1-3 (transfer RNA:Arginine-ACG 1-3): enables, ISM PMID:26673694
- tRNA:Arg-ACG-1-2 (transfer RNA:Arginine-ACG 1-2): enables, ISM PMID:26673694
- tRNA:Arg-ACG-1-1 (transfer RNA:Arginine-ACG 1-1): enables, ISM PMID:26673694
- tRNA:Arg-ACG-1-6 (transfer RNA:Arginine-ACG 1-6): enables, ISM PMID:26673694
- tRNA:Arg-ACG-1-8 (transfer RNA:Arginine-ACG 1-8): enables, ISM PMID:26673694
